Organism: Drosophila melanogaster
Source: FlyBase phenotype annotations (phenotypic class, or the anatomical structure affected)

Genes whose perturbation gives this phenotype (3):
- koi (klaroid): koi<84> (embryonic stage 16) PMID:22927463
- numb (numb): numb<15> PMID:16139215; numb<1> PMID:12756185
- klar (klarsicht): klar<Δ1-18> (embryonic stage 16) PMID:22927463

Further genes annotated to more specific terms (1):
Dr

Phenotype: muscle cell of A1-7 dorsal oblique muscle 2
Any muscle cell (FBbt:00005074) that is part of some A1-7 dorsal oblique muscle 2 (FBbt:00058438).
Identifier: FBbt:00000610
Synonyms: A1-7 deo3 cell; A1-7 DO2 cell; muscle cell of A1-7 dorsal external oblique 3
Parent terms: is a A1-7 dorsal oblique muscle cell; is a muscle cell of dorsal oblique muscle 2; part of A1-7 dorsal oblique muscle 2
Child terms with annotated genes: muscle cell of abdominal 2 dorsal oblique muscle 2 (2); muscle cell of abdominal 3 dorsal oblique muscle 2 (2); muscle cell of abdominal 4 dorsal oblique muscle 2 (2); muscle cell of abdominal 5 dorsal oblique muscle 2 (2); muscle cell of abdominal 6 dorsal oblique muscle 2 (2); muscle cell of abdominal 7 dorsal oblique muscle 2 (2)
